Organism: Homo sapiens
Source: Enrichr
Each entry lists substrates of a kinase.

## MAP3K3
Genes: MAP3K3, RCAN1, MAP2K3, RIPK4

## PRKD3
Genes: PRKD1, GIT1

## ACVR2B
Genes: BMP2

## MAP2K7
Genes: MAPK9, MAPK10, MAPK8, FADD

## CDK20
Genes: CILK1

## TNNI3K
Genes: TNNI3

## BMX
Genes: RUFY1, TNK2, FGFR1, PIM1, MET, BAK1, PTK2

## CLK4
Genes: ABL1, CLASRP

## MOS
Genes: MOS, MAP2K1, VIM, MYOD1, ADRB2

## IRAK1
Genes: IRAK1BP1, STAT3, IRAK1, PELI2, PELI1

## LMTK2
Genes: PYGB, CFTR

## WNK1
Genes: SLC12A6, SYT2, WNK1, STK39, WNK4, OSR1, OXSR1

## PNCK
Genes: HSP90AA1, EIF4G3

## PBK
Genes: GPSM2, PRDX1

## PIM2
Genes: CDKN1A, BAD, MYC

## CDK10
Genes: ETS2

## EPHB3
Genes: EPHB3

## SIK3
Genes: CRTC2, YWHAZ

## RIPK2
Genes: RIPK2

## EPHA1
Genes: EPHA1

## FLT4
Genes: SHC1

## BCR
Genes: FAS, YWHAQ, YWHAZ, AFDN

## STK17A
Genes: TP53

## PRKD2
Genes: HDAC5, PI4KB, PRKD1, PRKD2, PKD2, SSH1, RIN1, MARK2

## TEK
Genes: TEK

## ERN1
Genes: SYVN1, TNFRSF1A

## TLK2
Genes: ASF1A

## BMPR1A
Genes: SMAD1

## TXK
Genes: TXK, CTLA4, LCP2

## MAPKAPK5
Genes: EEF2K, DNAJB1, TH, SEPTIN8, PLA2G4A, TP53

## FLT3
Genes: SHC1, FLT3, PDK1

## BMPR2
Genes: MOS, $OC90$, PRKCB, TWF1, MAP3K8

## IRAK2
Genes: IRAK1, PELI3, PELI2, PELI1

## ULK3
Genes: ULK3

## VRK2
Genes: BANF1, TP53

## MUSK
Genes: DOK7, MUSK

## NEK4
Genes: NEK4

## WEE1
Genes: WEE1, HSP90AA1, CDK2, CDK1

## WEE2
Genes: CDK1

## EPHA5
Genes: EPHA5


Collection: KEA 2015
